ion transport (GO:0006811)
Caenorhabditis elegans, WormEnrichr library GO Biological Process GeneRIF Predicted zscore

Set type: genes predicted for the term from their co-expression with genes already linked to it

Genes (200):
aat-5, abts-3, ace-2, acy-3, aex-3, ampd-1, atgp-1, azin-1, B0198.3, bam-2, bar-1, bug-1, C14A4.12, C26D10.6, C34F6.10, camt-1, catp-7, cca-1, cccp-1, cdh-1, ceh-18, cest-26, ckr-2, clip-1, cpna-1,
cpna-5, daf-5, dapk-1, deb-1, dgk-1, dgk-5, DH11.5, dlk-1, dnbp-1, dop-5, dpf-1, dyc-1, dyn-1, eat-6, egl-10, egl-15, egl-19, egl-2, egl-44, egl-8, eps-8, exc-5, exc-7, F13D2.1, F21D12.3,
F28C1.3, F28E10.1, F32B5.6, F32B5.7, F46G10.2, F54D1.6, fmil-1, frm-3, gap-1, gbb-1, gcy-28, gei-1, gfrl-1, gid-2, gpcp-1, H10E21.5, H11E01.3, hda-4, hif-1, hir-1, hlh-30, ida-1, ifo-1, ilcr-1, inx-1,
itx-1, jac-1, jnk-1, jph-1, K02A6.3, K05F1.6, kcc-2, kin-1, kin-2, kin-29, kin-36, klp-4, lec-3, lev-10, lfi-1, lgc-39, lim-9, lin-14, lin-18, lin-2, lin-59, mbl-1, mca-2, mca-3, mec-1,
mef-2, mgl-2, mig-39, mlk-1, mpz-1, mrp-1, ncr-1, ncs-2, ncx-2, nep-11, nep-2, nep-21, nep-26, nhl-1, nhr-1, nhr-3, nhr-45, nhr-88, nhx-4, nkb-1, nkb-3, nlg-1, nrx-1, olrn-1, par-1,
pat-12, pat-2, pde-4, pde-6, pdfr-1, pes-7, pitp-1, pkc-1, plc-1, ptl-1, ptp-1, ptp-3, qui-1, rbf-1, rgs-6, rhgf-1, rig-3, rig-6, rpy-1, rskn-2, saeg-1, sem-4, sipa-1, sma-9, soc-2,
spv-1, srr-4, syd-1, T12A7.2, T13H5.1, T19D12.6, T23F2.2, T28D6.4, T28D6.5, tat-2, tax-6, tmc-1, tmem-24, tom-1, tpa-1, trak-1, trk-1, tub-2, twk-8, unc-1, unc-10, unc-103, unc-104, unc-13, unc-14,
unc-16, unc-18, unc-36, unc-41, unc-43, unc-44, unc-49, unc-53, unc-64, unc-68, unc-7, unc-73, unc-79, unc-80, unc-82, unc-83, unc-9, vhp-1, wdr-62, xbx-5, Y54G2A.26, Y64G10A.7, zfh-2, ZK470.2, zyx-1
